EVT 201
Homo sapiens, Harmonizome dataset DGIdb Drug Targets 2026

Link: https://dgidb.org/results?searchType=drug&searchTerms=EVT 201
Set type: drug
Association: protein-drug associations by data aggregation and curation
Measurement: association by data aggregation

Genes (19):
GABRR2, GABRR3, GABRR1, GABRG3, GABRA1, GABRQ, GABRG1, GABRE, GABRD, GABRB3, GABRB1, GABRG2, GABRP, GABRB2, GABRA4, GABRA6, GABRA3, GABRA5, GABRA2
